Gene group: O-glycosyl hydrolases (OGH)
Species: Drosophila melanogaster
Database: FlyBase gene groups
Identifier: FBgg0001353
Parent terms: subgroup of Glycoside hydrolases (GH)
Child terms with annotated genes: Beta-n-acetylhexosaminidases (GH20) (4); Unclassified o-glycosyl hydrolases (OGH-U) (10); Amylases (AMY) (3); Chitinases (CHT) (9); Beta-glucuronidases (B-GLR) (2); Glucosidases (GLUS) (16); Lysozymes (GH22) (17); Beta-galactosidases (GH35) (2); Mannosidases (MAN) (15); Glucosylceramidases (GH30) (3); Alpha-galactosidases (GH27) (2)

Beta-n-acetylhexosaminidases (GH20) (4):
- CG7985 (uncharacterized protein)
- fdl (fused lobes)
- Hexo1 (Hexosaminidase 1)
- Hexo2 (Hexosaminidase 2)

Unclassified o-glycosyl hydrolases (OGH-U) (10):
AGBE, CG33080, ENGase, Fuca, Idua, Naglu, Oga, Parg, tobi, Treh

Amylases (AMY) (3):
Amyrel, Amy-p, Amy-d

Chitinases (CHT) (9):
- Cht7 (Chitinase 7)
- Cht11 (Chitinase 11)
- Cht5 (Chitinase 5)
- Cht4 (Chitinase 4)
- Cht2 (Chitinase 2)
- Cht8 (Chitinase 8)
- Cht10 (Chitinase 10)
- Cht6 (Chitinase 6)
- Cht9 (Chitinase 9)

Beta-glucuronidases (B-GLR) (2):
- betaGlu (beta glucuronidase)
- CG15117 (uncharacterized protein)

Glucosidases (GLUS) (16):
- CG9701 (uncharacterized protein)
- Mal-A8 (Maltase A8)
- Mal-A2 (Maltase A2)
- Mal-A4 (Maltase A4)
- Mal-A1 (Maltase A1)
- CG33090 (uncharacterized protein)
- Mal-A6 (Maltase A6)
- GCS1 (Glucosidase 1)
- Mal-B1 (Maltase B1)
- Mal-A7 (Maltase A7)
- GCS2alpha (Glucosidase 2 alpha subunit)
- Mal-A5 (Maltase A5)
- Mal-A3 (Maltase A3)
- CG9485 (uncharacterized protein)
- CG16965 (uncharacterized protein)
- Mal-B2 (Maltase B2)

Lysozymes (GH22) (17):
- CG6429 (uncharacterized protein)
- CG6421 (uncharacterized protein)
- CG8492 (uncharacterized protein)
- LysD (Lysozyme D)
- CG30062 (uncharacterized protein)
- CG14823 (uncharacterized protein)
- LysX (Lysozyme X)
- LysS (Lysozyme S)
- CG6426 (uncharacterized protein)
- CG16756 (uncharacterized protein)
- CG16799 (uncharacterized protein)
- LysP (Lysozyme P)
- CG7798 (uncharacterized protein)
- CG11159 (uncharacterized protein)
- LysB (Lysozyme B)
- CG6435 (uncharacterized protein)
- LysE (Lysozyme E)

Beta-galactosidases (GH35) (2):
Ect3 Gal

Mannosidases (MAN) (15):
- alpha-Man-Ia (alpha-Mannosidase class I a)
- alpha-Man-Ib (alpha-Mannosidase class I b)
- alpha-Man-Ic (alpha-Mannosidase class I c)
- alpha-Man-IIa (alpha-Mannosidase class II a)
- alpha-Man-IIb (alpha-Mannosidase class II b)
- beta-Man (beta-Mannosidase)
- CG14015 (uncharacterized protein)
- Edem1 (ER degradation enhancer, mannosidase alpha-like 1)
- Edem2 (ER degradation enhancer, mannosidase alpha-like 2)
- LManI (Lysosomal alpha-mannosidase I)
- LManII (Lysosomal alpha-mannosidase II)
- LManIII (Lysosomal alpha-mannosidase III)
- LManIV (Lysosomal alpha-mannosidase IV)
- LManV (Lysosomal alpha-mannosidase V)
- LManVI (Lysosomal alpha-mannosidase VI)

Glucosylceramidases (GH30) (3):
Gba1a Gba1b CG33090

Alpha-galactosidases (GH27) (2):
- CG7997 (uncharacterized protein)
- CG5731 (uncharacterized protein)
